VAPA (Homo sapiens): relations recorded in curated interaction databases

VAPA interacts with ABCD1 (IntAct/BioGRID) [PMID 26496610]; ABCD3 (IntAct/BioGRID) [PMID 26496610]; ABCE1 (BioGRID) [PMID 26344197]; ABHD12 (BioGRID) [PMID 34079125]; ACBD4 (IntAct/BioGRID) [PMID 26496610, 35271311]; ACBD5 (IntAct/BioGRID) [PMID 26496610, 28514442, 33961781, 34079125, 35271311]; ACO2 (BioGRID) [PMID 26344197]; ACTB (IntAct/BioGRID) [PMID 26496610]; ADCY6 (IntAct/BioGRID) [PMID 30021884]; ADGRG7 (IntAct/BioGRID) [PMID 25416956, 32296183]; ADRB2 (IntAct/BioGRID) [PMID 24561123, 28298427]; AFTPH (IntAct/BioGRID) [PMID 28514442, 33961781, 35271311]; AGR2 (BioGRID) [PMID 31436131]; AHCTF1 (IntAct/BioGRID) [PMID 28514442, 33961781]; AKAP11 (IntAct/BioGRID) [PMID 28514442, 33961781, 35271311]; ALDH3A2 (BioGRID) [PMID 35271311]; ALG3 (IntAct) [PMID 29547901]; ALPK2 (BioGRID) [PMID 33961781]; AMY1A (BioGRID) [PMID 33961781]; AMY1B (BioGRID) [PMID 33961781]; AMY1C (BioGRID) [PMID 33961781]; ANPEP (BioGRID) [PMID 34709727]; ANXA3 (BioGRID) [PMID 35831314]; AP2B1 (BioGRID) [PMID 26344197]; APMAP (BioGRID) [PMID 34079125].
VAPA interacts with APOD (IntAct/BioGRID) [PMID 25416956, 25910212, 32296183]; APP (BioGRID) [PMID 21832049, 34079125]; AQP6 (IntAct/BioGRID) [PMID 32296183]; ARCN1 (BioGRID) [PMID 35271311]; ARF4 (BioGRID) [PMID 26344197]; ARF6 (BioGRID) [PMID 34079125]; ARHGEF12 (IntAct/BioGRID) [PMID 26496610, 28514442, 29467281, 32203420, 33961781, 35271311]; ARHGEF18 (BioGRID) [PMID 33961781]; ARL6IP1 (BioGRID) [PMID 35271311]; ASB14 (BioGRID) [PMID 24337577]; ASB17 (BioGRID) [PMID 24337577]; ASPH (BioGRID) [PMID 34079125, 35271311]; ATAD1 (IntAct/BioGRID) [PMID 26496610]; ATF2 (IntAct/BioGRID) [PMID 22304920]; ATG16L1 (BioGRID) [PMID 30196744]; ATL3 (BioGRID) [PMID 35271311]; ATP2A1 (BioGRID) [PMID 34079125]; ATP2A2 (BioGRID) [PMID 26344197, 35271311]; ATP2A3 (BioGRID) [PMID 33961781]; ATP6V0D1 (IntAct/BioGRID) [PMID 26496610]; ATP6V1A (IntAct/BioGRID) [PMID 22939629, 26496610]; ATP6V1B2 (IntAct/BioGRID) [PMID 26496610]; ATP6V1E1 (BioGRID) [PMID 22939629, 26344197]; ATP6V1G1 (IntAct/BioGRID) [PMID 26496610]; B3GAT1 (BioGRID) [PMID 34079125].
VAPA interacts with BAG5 (BioGRID) [PMID 32850835]; BCAP29 (BioGRID) [PMID 34079125]; BCAP31 (BioGRID) [PMID 31588230, 34079125, 35271311]; BCS1L (BioGRID) [PMID 26344197]; BET1 (IntAct/BioGRID) [PMID 29568061]; BIRC3 (BioGRID) [PMID 30948266]; BRI3BP (BioGRID) [PMID 34079125]; BTF3 (BioGRID) [PMID 33644029]; BTNL9 (BioGRID) [PMID 33961781]; C1QBP (BioGRID) [PMID 35271311]; C2CD2L (BioGRID) [PMID 35271311]; C3orf18 (BioGRID) [PMID 33961781]; C6orf47 (BioGRID) [PMID 35271311]; CACNG1 (IntAct/BioGRID) [PMID 25416956, 32296183]; CALM1 (BioGRID) [PMID 35271311]; CALM2 (BioGRID) [PMID 35271311]; CALM3 (BioGRID) [PMID 35271311]; CALR (BioGRID) [PMID 34079125]; CALU (BioGRID) [PMID 34079125]; CAMLG (BioGRID) [PMID 34079125, 35271311]; CANX (IntAct/BioGRID) [PMID 29568061, 34079125, 35271311]; CAPZB (BioGRID) [PMID 35271311]; CAV1 (IntAct/BioGRID) [PMID 26496610]; CAV2 (IntAct/BioGRID) [PMID 31980649]; CAVIN1 (IntAct/BioGRID) [PMID 26496610].
VAPA interacts with CAVIN3 (IntAct/BioGRID) [PMID 26496610]; CCDC127 (IntAct/BioGRID) [PMID 26496610]; CCDC134 (BioGRID) [PMID 34079125]; CCDC40 (IntAct/BioGRID) [PMID 27173435]; CCDC47 (BioGRID) [PMID 34079125, 35271311]; CCDC6 (BioGRID) [PMID 35384245]; CCNB2 (IntAct/BioGRID) [PMID 28514442, 33961781]; CCNF (BioGRID) [PMID 36114006]; CD79A (IntAct/BioGRID) [PMID 32296183]; CD81 (IntAct/BioGRID) [PMID 30024968]; CDC42 (BioGRID) [PMID 26344197, 31871319]; CDH1 (BioGRID) [PMID 25468996]; CDK9 (BioGRID) [PMID 26209609]; CDS2 (BioGRID) [PMID 35271311]; CEP83 (IntAct/BioGRID) [PMID 30021884]; CEPT1 (IntAct/BioGRID) [PMID 26496610]; CFTR (IntAct/BioGRID) [PMID 26618866, 35156780, 36012204]; CHCHD3 (IntAct/BioGRID) [PMID 26496610]; CHCHD6 (IntAct/BioGRID) [PMID 26496610]; CHID1 (BioGRID) [PMID 34079125]; CISD2 (BioGRID) [PMID 35271311]; CKAP4 (IntAct/BioGRID) [PMID 26496610, 34079125, 35271311]; CLCC1 (BioGRID) [PMID 34079125]; CLEC4E (BioGRID) [PMID 34709727]; CLN8 (BioGRID) [PMID 23142642].
VAPA interacts with CLPTM1L (BioGRID) [PMID 34079125]; CLUAP1 (BioGRID) [PMID 29615496]; CMTR1 (IntAct/BioGRID) [PMID 26496610]; CNPY2 (BioGRID) [PMID 34079125]; COLGALT1 (BioGRID) [PMID 34079125]; COMT (BioGRID) [PMID 35271311]; COPA (BioGRID) [PMID 35271311]; COPB1 (BioGRID) [PMID 35271311]; COPB2 (BioGRID) [PMID 35271311]; COPE (BioGRID) [PMID 35271311]; COQ8A (IntAct/BioGRID) [PMID 32707033]; COX14 (IntAct/BioGRID) [PMID 29568061]; COX4I1 (BioGRID) [PMID 26344197]; COX5B (IntAct/BioGRID) [PMID 26496610]; COX6B1 (IntAct/BioGRID) [PMID 26496610]; COX6C (IntAct/BioGRID) [PMID 26496610]; CTHRC1 (IntAct/BioGRID) [PMID 30021884]; CTSA (IntAct/BioGRID) [PMID 26496610]; CXADR (BioGRID) [PMID 34079125]; CYB561 (IntAct/BioGRID) [PMID 32296183]; CYB5R3 (BioGRID) [PMID 31536960, 35271311]; CYBRD1 (IntAct/BioGRID) [PMID 32296183]; CYP2C9 (BioGRID) [PMID 34079125]; DCAF5 (IntAct/BioGRID) [PMID 30021884]; DDOST (BioGRID) [PMID 34079125, 35271311].
VAPA interacts with DDR2 (IntAct/BioGRID) [PMID 35384245]; DDX46 (BioGRID) [PMID 26344197]; DDX6 (BioGRID) [PMID 35271311]; DEGS1 (BioGRID) [PMID 35271311]; DERL1 (BioGRID) [PMID 34079125]; DISC1 (IntAct) [PMID 31413325]; DNAH12 (BioGRID) [PMID 24337577]; DNAJB11 (BioGRID) [PMID 34079125]; DNAJB12 (BioGRID) [PMID 34079125]; DNAJC1 (BioGRID) [PMID 33957083]; DNAJC10 (BioGRID) [PMID 34079125]; DNAJC16 (BioGRID) [PMID 33957083]; DNAJC25 (BioGRID) [PMID 33957083]; DNAJC3 (BioGRID) [PMID 34079125]; DNAJC30 (BioGRID) [PMID 33957083]; DPP4 (BioGRID) [PMID 34709727]; DUSP15 (BioGRID) [PMID 28675297]; DUSP9 (BioGRID) [PMID 27432908]; DYRK1A (BioGRID) [PMID 30773093]; EBAG9 (IntAct/BioGRID) [PMID 32296183]; EBP (IntAct/BioGRID) [PMID 32296183]; EFTUD2 (BioGRID) [PMID 28515276]; EGFR (IntAct/BioGRID) [PMID 20029029, 23956138, 25754235, 31980649, 35384245]; EGLN3 (BioGRID) [PMID 26972000]; EIF2AK3 (IntAct/BioGRID) [PMID 28514442].
VAPA interacts with EIF3B (BioGRID) [PMID 26344197]; EIF3K (IntAct/BioGRID) [PMID 26496610]; EIF5 (BioGRID) [PMID 35271311]; EIF5A (BioGRID) [PMID 22939629]; EIF6 (BioGRID) [PMID 26344197]; ELOVL5 (BioGRID) [PMID 34079125]; EMC1 (BioGRID) [PMID 34079125]; EMC2 (IntAct/BioGRID) [PMID 26496610, 35271311]; EMC3 (BioGRID) [PMID 35271311]; EMC8 (BioGRID) [PMID 35271311]; EMD (BioGRID) [PMID 34079125, 35271311]; ENDOD1 (BioGRID) [PMID 35271311]; EPHA3 (IntAct/BioGRID) [PMID 35384245]; EPHA8 (IntAct/BioGRID) [PMID 35384245]; ERAP2 (BioGRID) [PMID 34079125]; ERBB2 (IntAct/BioGRID) [PMID 24189400, 31980649]; ERBB3 (IntAct/BioGRID) [PMID 35384245]; ERGIC1 (BioGRID) [PMID 34079125]; ERGIC2 (BioGRID) [PMID 34079125]; ERLIN1 (IntAct/BioGRID) [PMID 26496610, 35271311]; ERLIN2 (IntAct/BioGRID) [PMID 26496610, 35271311]; ERO1A (BioGRID) [PMID 34079125]; ERO1B (BioGRID) [PMID 34079125]; ERP29 (BioGRID) [PMID 34079125]; ESR1 (IntAct/BioGRID) [PMID 31527615].
VAPA interacts with ESR2 (BioGRID) [PMID 29509190]; ESRRB (BioGRID) [PMID 24189400]; ESYT1 (BioGRID) [PMID 35271311]; ESYT2 (BioGRID) [PMID 35271311]; FAF1 (BioGRID) [PMID 24885147, 26389662, 28443643]; FAM170A (IntAct/BioGRID) [PMID 26186194, 28514442, 33961781]; FAM83G (IntAct/BioGRID) [PMID 28514442, 33961781, 35271311]; FANCD2 (BioGRID) [PMID 31180492]; FAXC (BioGRID) [PMID 33961781]; FBXO21 (IntAct) [PMID 26085330]; FBXO6 (BioGRID) [PMID 22268729]; FBXW11 (BioGRID) [PMID 25332235]; FGFR1 (IntAct/BioGRID) [PMID 35384245]; FKBP10 (BioGRID) [PMID 34079125]; FKBP8 (IntAct/BioGRID) [PMID 26496610, 32877691, 35271311]; FLOT1 (IntAct/BioGRID) [PMID 26496610]; FLOT2 (IntAct/BioGRID) [PMID 26496610]; FN1 (IntAct/BioGRID) [PMID 19738201]; FNDC3A (IntAct/BioGRID) [PMID 26496610]; GABARAPL2 (BioGRID) [PMID 23142642]; GANAB (BioGRID) [PMID 34079125]; GBE1 (IntAct/BioGRID) [PMID 26496610]; GET1 (BioGRID) [PMID 35271311]; GET3 (BioGRID) [PMID 35271311]; GJA1 (BioGRID) [PMID 34079125].
VAPA interacts with GJD3 (BioGRID) [PMID 34079125]; GKN1 (IntAct/BioGRID) [PMID 32296183]; GLB1 (IntAct/BioGRID) [PMID 26496610]; GNB1 (BioGRID) [PMID 35271311]; GNG5 (BioGRID) [PMID 35271311]; GOLIM4 (IntAct/BioGRID) [PMID 26496610]; GOLT1B (IntAct/BioGRID) [PMID 26496610]; GOSR1 (IntAct/BioGRID) [PMID 26496610]; GOSR2 (IntAct/BioGRID) [PMID 26496610]; GPR89A (IntAct/BioGRID) [PMID 26496610]; GPR89B (BioGRID) [PMID 26496610]; GPRC5B (BioGRID) [PMID 33961781]; GPX8 (BioGRID) [PMID 35271311]; GRAMD1A (BioGRID) [PMID 34079125]; GRK6 (IntAct/BioGRID) [PMID 32707033]; GXYLT1 (BioGRID) [PMID 34079125]; H2AC14 (BioGRID) [PMID 35271311]; H2AZ1 (BioGRID) [PMID 35271311]; H2BC5 (BioGRID) [PMID 35271311]; H4C1 (BioGRID) [PMID 30804502, 35271311]; H4C11 (BioGRID) [PMID 30804502, 35271311]; H4C12 (BioGRID) [PMID 30804502, 35271311]; H4C13 (BioGRID) [PMID 30804502, 35271311]; H4C14 (BioGRID) [PMID 30804502, 35271311]; H4C15 (BioGRID) [PMID 30804502, 35271311].
VAPA interacts with H4C16 (BioGRID) [PMID 30804502, 35271311]; H4C2 (BioGRID) [PMID 30804502, 35271311]; H4C3 (BioGRID) [PMID 30804502, 35271311]; H4C4 (BioGRID) [PMID 30804502, 35271311]; H4C5 (BioGRID) [PMID 30804502, 35271311]; H4C6 (BioGRID) [PMID 30804502, 35271311]; H4C8 (BioGRID) [PMID 30804502, 35271311]; H4C9 (BioGRID) [PMID 30804502, 35271311]; HACD3 (IntAct/BioGRID) [PMID 18160438, 35271311]; HDAC6 (BioGRID) [PMID 35676659]; HDLBP (BioGRID) [PMID 36244648]; HEATR5B (IntAct/BioGRID) [PMID 28514442, 33961781]; HELLS (IntAct/BioGRID) [PMID 26496610]; HIF1AN (IntAct/BioGRID) [PMID 26972000]; HLA-B (IntAct) [PMID 17353931]; HRAS (IntAct) [PMID 30194290]; HSD17B10 (BioGRID) [PMID 26344197]; HSD17B11 (IntAct/BioGRID) [PMID 32296183, 34079125]; HSD17B12 (BioGRID) [PMID 35271311]; HSD17B13 (IntAct/BioGRID) [PMID 32296183]; HSD3B7 (BioGRID) [PMID 34079125]; HSP90B1 (BioGRID) [PMID 34079125]; HSPA13 (BioGRID) [PMID 34079125]; HSPA5 (BioGRID) [PMID 34079125]; HSPA8 (BioGRID) [PMID 32687490].
VAPA interacts with HYOU1 (BioGRID) [PMID 34079125]; IGF1R (IntAct/BioGRID) [PMID 35384245]; IKBIP (BioGRID) [PMID 34079125, 35271311]; IMMT (IntAct/BioGRID) [PMID 26344197, 26496610]; INSIG1 (IntAct/DIP/BioGRID) [PMID 16606821]; INSR (IntAct/BioGRID) [PMID 35384245]; ISG15 (BioGRID) [PMID 33024031]; ISLR (BioGRID) [PMID 26186194]; ITGA4 (BioGRID) [PMID 22623428]; ITGB1 (BioGRID) [PMID 34079125]; ITPR3 (IntAct/BioGRID) [PMID 26496610]; ITPRIP (BioGRID) [PMID 35271311]; ITPRIPL1 (BioGRID) [PMID 35271311]; JAGN1 (IntAct/BioGRID) [PMID 32296183]; JMY (IntAct/BioGRID) [PMID 28514442, 33961781]; JTB (BioGRID) [PMID 33961781]; JUN (IntAct) [PMID 25609649]; KCNA4 (BioGRID) [PMID 33961781]; KCNB1 (BioGRID) [PMID 29941597]; KIDINS220 (IntAct/BioGRID) [PMID 26496610]; KIF14 (BioGRID) [PMID 31586073]; KISS1R (IntAct) [PMID 18772143]; KLF16 (IntAct/BioGRID) [PMID 35140242]; KLF8 (IntAct/BioGRID) [PMID 35140242]; KLRD1 (BioGRID) [PMID 33961781].
VAPA interacts with KRAS (IntAct/BioGRID) [PMID 30194290, 34079125]; KRTCAP2 (BioGRID) [PMID 35271311]; LAMB1 (BioGRID) [PMID 34079125]; LAMC1 (BioGRID) [PMID 34079125]; LAMP1 (IntAct/BioGRID) [PMID 29568061, 34079125]; LAMP2 (BioGRID) [PMID 34079125]; LAMP3 (BioGRID) [PMID 34079125]; LBR (BioGRID) [PMID 35271311]; LDAF1 (BioGRID) [PMID 34079125]; LDLRAD1 (BioGRID) [PMID 33961781]; LEPROTL1 (IntAct/BioGRID) [PMID 32296183]; LGALS3BP (IntAct/BioGRID) [PMID 26496610]; LMAN1 (BioGRID) [PMID 34079125]; LMAN2 (BioGRID) [PMID 34079125]; LMBR1L (BioGRID) [PMID 31073040]; LMNA (IntAct/BioGRID) [PMID 29568061, 34079125]; LMNB1 (BioGRID) [PMID 34079125]; LNPK (BioGRID) [PMID 34079125]; LPGAT1 (IntAct/BioGRID) [PMID 26496610]; LRPAP1 (BioGRID) [PMID 34079125]; LRRC59 (BioGRID) [PMID 34079125, 35271311]; LRRK1 (BioGRID) [PMID 20697350]; LSG1 (IntAct/BioGRID) [PMID 26496610, 28514442, 33961781, 35271311]; LTBR (IntAct/BioGRID) [PMID 26186194, 28514442, 33961781]; LUC7L2 (BioGRID) [PMID 34079125].
VAPA interacts with LUC7L3 (BioGRID) [PMID 34079125]; MACROH2A1 (BioGRID) [PMID 35271311]; MAGT1 (BioGRID) [PMID 34079125]; MANF (BioGRID) [PMID 34079125]; MAPT (IntAct) [PMID 35063084]; MARCHF5 (BioGRID) [PMID 32877691]; MARCKS (BioGRID) [PMID 34079125]; MAX (BIND) [PMID 12808131]; MBOAT7 (IntAct/BioGRID) [PMID 26496610]; MCM2 (BioGRID) [PMID 25963833]; MCU (IntAct/BioGRID) [PMID 26496610]; MESD (BioGRID) [PMID 34079125]; METAP2 (BioGRID) [PMID 35271311]; METTL14 (IntAct/BioGRID) [PMID 29507755]; MGST1 (BioGRID) [PMID 31536960]; MGST3 (IntAct/BioGRID) [PMID 26496610]; MIA3 (BioGRID) [PMID 34079125]; MICAL3 (IntAct/BioGRID) [PMID 28514442, 33961781]; MIGA2 (IntAct/BioGRID) [PMID 28514442, 33961781, 35271311]; MINPP1 (BioGRID) [PMID 34079125]; MLEC (BioGRID) [PMID 34079125]; MMGT1 (IntAct/BioGRID) [PMID 26496610]; MOGS (BioGRID) [PMID 34079125]; MORF4L1 (BioGRID) [PMID 26344197]; MOSPD2 (IntAct/BioGRID) [PMID 28514442, 29858488, 33961781].
VAPA interacts with MPRIP (IntAct/BioGRID) [PMID 28514442, 33961781]; MRTO4 (BioGRID) [PMID 22939629]; MST1R (IntAct/BioGRID) [PMID 35384245]; MTMR12 (BioGRID) [PMID 27432908]; MTMR14 (BioGRID) [PMID 28675297]; MTMR4 (BioGRID) [PMID 28675297]; MUSK (IntAct/BioGRID) [PMID 35384245]; MYC (BIND/BioGRID) [PMID 12808131, 35013218]; NACAD (IntAct/BioGRID) [PMID 28514442, 33961781]; NANP (IntAct/BioGRID) [PMID 26496610]; NBR1 (BioGRID) [PMID 33226137]; NCAPD3 (IntAct) [PMID 29028794]; NCLN (BioGRID) [PMID 34079125, 35271311]; NDUFA10 (IntAct/BioGRID) [PMID 26496610]; NDUFA12 (IntAct/BioGRID) [PMID 26496610]; NDUFA13 (IntAct/BioGRID) [PMID 26496610]; NDUFA2 (IntAct/BioGRID) [PMID 26344197, 26496610]; NDUFA5 (IntAct/BioGRID) [PMID 26496610]; NDUFA6 (IntAct/BioGRID) [PMID 26496610]; NDUFA7 (IntAct/BioGRID) [PMID 26496610]; NDUFA9 (IntAct/BioGRID) [PMID 26496610]; NDUFB11 (IntAct/BioGRID) [PMID 26496610]; NDUFB4 (IntAct/BioGRID) [PMID 26496610]; NDUFB8 (IntAct/BioGRID) [PMID 26496610]; NDUFS1 (IntAct/BioGRID) [PMID 26344197, 26496610].
VAPA interacts with NDUFS2 (IntAct/BioGRID) [PMID 26496610]; NDUFS4 (IntAct/BioGRID) [PMID 26496610]; NDUFS5 (IntAct/BioGRID) [PMID 26496610]; NDUFS6 (IntAct/BioGRID) [PMID 26496610]; NDUFS8 (IntAct/BioGRID) [PMID 26496610]; NDUFV1 (IntAct/BioGRID) [PMID 26496610]; NDUFV2 (IntAct/BioGRID) [PMID 26496610]; NDUFV3 (IntAct/BioGRID) [PMID 26496610]; NEK11 (IntAct/BioGRID) [PMID 32707033]; NENF (BioGRID) [PMID 34079125]; NEU1 (IntAct/BioGRID) [PMID 26496610]; NFATC1 (BioGRID) [PMID 27637333]; NFATC2 (BioGRID) [PMID 27637333]; NFKB1 (IntAct) [PMID 25609649]; NGB (BioGRID) [PMID 31405213]; NIPAL1 (BioGRID) [PMID 33961781]; NMD3 (BioGRID) [PMID 35271311]; NOL11 (IntAct/BioGRID) [PMID 28514442, 33961781]; NOMO1 (BioGRID) [PMID 34079125]; NRAS (IntAct) [PMID 30194290]; NSF (HPRD) [PMID 11511104]; NT5C3B (BioGRID) [PMID 35831314]; NTRK1 (BioGRID) [PMID 25921289]; NTRK3 (IntAct/BioGRID) [PMID 35384245]; NUCB2 (BioGRID) [PMID 34079125].
VAPA interacts with NUP155 (BioGRID) [PMID 34079125]; NUP210 (BioGRID) [PMID 34079125]; NXF1 (BioGRID) [PMID 34133714]; OCIAD1 (BioGRID) [PMID 34079125, 34133714]; OPRD1 (BioGRID) [PMID 23840749]; OPRK1 (IntAct/BioGRID) [PMID 23840749]; OPRM1 (IntAct/BioGRID) [PMID 23840749, 28298427]; ORC3 (IntAct/BioGRID) [PMID 26496610]; OSBP (IntAct/BioGRID/HPRD) [PMID 12023275, 25681634, 26264872, 26496610, 28514442, 29997244 and 3 more]; OSBP2 (IntAct/BioGRID) [PMID 25681634, 28514442, 33961781, 35271311]; OSBPL10 (IntAct/BioGRID) [PMID 26496610, 28514442, 33961781, 35271311]; OSBPL11 (IntAct/BioGRID) [PMID 26496610, 28514442, 33961781, 35271311]; OSBPL1A (IntAct/BioGRID) [PMID 25681634, 28514442, 29858488, 33961781]; OSBPL2 (IntAct/BioGRID) [PMID 25681634, 28514442, 33961781]; OSBPL3 (IntAct/BioGRID) [PMID 26496610, 28514442, 33961781, 35271311]; OSBPL6 (IntAct/BioGRID) [PMID 26496610, 28514442, 33961781, 35271311]; OSBPL7 (BioGRID) [PMID 33961781]; OSBPL9 (IntAct/BioGRID) [PMID 19615732, 25681634, 26496610, 28514442, 33961781, 35271311]; OST4 (BioGRID) [PMID 35271311]; OTULINL (BioGRID) [PMID 31056421]; P3H1 (BioGRID) [PMID 34079125]; P4HA1 (BioGRID) [PMID 34079125]; P4HB (BioGRID) [PMID 34079125]; PANX1 (BioGRID) [PMID 34079125]; PARD3 (IntAct/BioGRID) [PMID 26496610].
VAPA interacts with PCM1 (BioGRID) [PMID 35271311, 35384245]; PCTP (IntAct/BioGRID) [PMID 28514442]; PCYOX1 (BioGRID) [PMID 34079125]; PDE2A (BioGRID) [PMID 33087821]; PDGFRA (IntAct/BioGRID) [PMID 35384245]; PDIA3 (BioGRID) [PMID 34079125]; PDIA4 (BioGRID) [PMID 34079125]; PDIA5 (BioGRID) [PMID 34079125]; PDIA6 (BioGRID) [PMID 34079125]; PDZD8 (BioGRID) [PMID 35271311]; PEX14 (IntAct/BioGRID) [PMID 26496610]; PGRMC1 (BioGRID) [PMID 35271311]; PGRMC2 (IntAct/BioGRID) [PMID 32296183, 35271311]; PHB1 (IntAct/BioGRID) [PMID 26496610]; PHB2 (IntAct/BioGRID) [PMID 26344197, 26496610]; PHGDH (BioGRID) [PMID 26344197]; PHTF2 (BioGRID) [PMID 33961781]; PIEZO1 (IntAct/BioGRID) [PMID 26496610]; PIGK (BioGRID) [PMID 35271311]; PIGS (BioGRID) [PMID 34079125, 35271311]; PIGT (BioGRID) [PMID 34079125]; PITPNA (BioGRID) [PMID 26344197]; PITPNM1 (IntAct/BioGRID) [PMID 26496610, 28514442, 33961781, 35271311]; PITPNM2 (IntAct/BioGRID) [PMID 26496610, 28514442, 33961781]; PITPNM3 (IntAct/BioGRID) [PMID 26496610, 33961781].
VAPA interacts with PKHD1 (BioGRID) [PMID 26496610]; PKMYT1 (IntAct/BioGRID) [PMID 32707033]; PLEKHA3 (BioGRID) [PMID 35271311]; PLGRKT (IntAct) [PMID 29568061]; PLOD1 (BioGRID) [PMID 34079125]; PLOD2 (BioGRID) [PMID 34079125]; PLOD3 (BioGRID) [PMID 34079125]; PMAIP1 (BioGRID) [PMID 32913203]; PNP (BioGRID) [PMID 35831314]; POFUT1 (BioGRID) [PMID 34079125]; POGLUT2 (BioGRID) [PMID 34079125]; POGLUT3 (BioGRID) [PMID 34079125]; POR (BioGRID) [PMID 26344197, 35271311]; POTEE (BioGRID) [PMID 34079125]; PPIB (BioGRID) [PMID 34079125]; PRDX4 (BioGRID) [PMID 34079125]; PRKACA (IntAct/BioGRID) [PMID 23455922, 32707033, 33961781, 35271311]; PRKACB (IntAct/BioGRID) [PMID 23455922, 28514442, 32707033, 33961781, 36736316]; PRKAR1A (IntAct/BioGRID) [PMID 26496610, 31980649, 35271311]; PRKAR1B (IntAct/BioGRID) [PMID 28514442, 33961781]; PRKCA (BioGRID) [PMID 36736316]; PRKCSH (BioGRID) [PMID 34079125]; PRKN (BioGRID) [PMID 35256949]; PRNP (IntAct/BioGRID) [PMID 29791485]; PSMA5 (BioGRID) [PMID 34831298].
VAPA interacts with PSTPIP2 (IntAct/BioGRID) [PMID 28514442, 33961781]; PTAR1 (IntAct/BioGRID) [PMID 26496610]; PTPN1 (BioGRID) [PMID 32877691]; PTPN12 (IntAct/BioGRID) [PMID 28514442, 28675297, 31980649, 33961781]; PTPN5 (BioGRID) [PMID 27432908, 28675297]; PTRH2 (BioGRID) [PMID 29568061]; PXMP2 (BioGRID) [PMID 34079125]; RAB11A (BioGRID) [PMID 34079125, 37232246]; RAB1A (BioGRID) [PMID 26344197]; RAB1B (BioGRID) [PMID 26344197]; RAB2A (BioGRID) [PMID 35271311]; RAB35 (BioGRID) [PMID 34079125]; RAB3B (BioGRID) [PMID 34079125]; RAB3GAP1 (IntAct/BioGRID) [PMID 24885147, 28514442, 33961781, 35271311]; RAB3GAP2 (BioGRID) [PMID 24885147, 35271311]; RAB5A (BioGRID) [PMID 34079125]; RAB5B (BioGRID) [PMID 26344197]; RAB5C (BioGRID) [PMID 26344197, 34079125]; RAB7A (BioGRID) [PMID 34432599]; RAB8A (IntAct) [PMID 26824392]; RAB9A (IntAct/BioGRID) [PMID 29568061, 34079125]; RAC1 (BioGRID) [PMID 31871319]; RAC2 (BioGRID) [PMID 31871319]; RAC3 (BioGRID) [PMID 31871319]; RAF1 (BioGRID) [PMID 36244648].
VAPA interacts with RAI14 (IntAct/BioGRID) [PMID 28514442, 33961781]; RASSF1 (IntAct/BioGRID) [PMID 28514442, 33961781, 35271311]; RASSF3 (IntAct/BioGRID) [PMID 24366813, 35271311]; RB1CC1 (IntAct/BioGRID) [PMID 28514442, 33961781, 34226595, 35271311]; RBM39 (BioGRID) [PMID 34079125]; RBM42 (BioGRID) [PMID 35271311]; RBM8A (BioGRID) [PMID 35271311]; RCN1 (BioGRID) [PMID 34079125]; RCN2 (BioGRID) [PMID 34079125]; RECQL4 (BioGRID) [PMID 29229926]; REEP5 (BioGRID) [PMID 34079125]; RET (IntAct/BioGRID) [PMID 35271311, 35384245]; RETREG3 (IntAct/BioGRID) [PMID 32296183]; RHBDD1 (BioGRID) [PMID 31177093]; RHBDF2 (BioGRID) [PMID 31177093]; RHOA (BioGRID) [PMID 31871319]; RHOC (BioGRID) [PMID 31871319]; RHOD (BioGRID) [PMID 31871319]; RHOF (BioGRID) [PMID 31871319]; RHOG (BioGRID) [PMID 31871319]; RHOJ (BioGRID) [PMID 31871319]; RHOT2 (BioGRID) [PMID 32877691]; RIGI (IntAct/BioGRID) [PMID 26496610]; RMDN2 (IntAct/BioGRID) [PMID 28514442, 32296183, 33961781, 35271311]; RMDN3 (IntAct/BioGRID) [PMID 21900206, 26496610, 28514442, 32877691, 33961781, 35271311].
VAPA interacts with RND2 (BioGRID) [PMID 31871319]; RND3 (BioGRID) [PMID 31871319]; RNF4 (BioGRID) [PMID 29180619]; ROBO2 (IntAct/BioGRID) [PMID 26496610]; ROR2 (IntAct/BioGRID) [PMID 35384245]; ROS1 (IntAct/BioGRID) [PMID 35384245]; RPL5 (BioGRID) [PMID 26344197, 35271311]; RPLP0 (BioGRID) [PMID 26344197]; RPN1 (BioGRID) [PMID 34079125, 35271311]; RPN2 (BioGRID) [PMID 26344197, 34079125, 35271311]; RPS15A (BioGRID) [PMID 26344197]; RPS16 (BioGRID) [PMID 26344197]; RPS26 (BioGRID) [PMID 26344197]; RSAD2 (IntAct) [PMID 21957124, 22045669]; RTN2 (BioGRID) [PMID 35271311]; RTN3 (BioGRID) [PMID 26344197, 35271311]; RTN4 (BioGRID) [PMID 26344197, 35271311]; RYBP (IntAct/BioGRID) [PMID 34316702]; SACM1L (BioGRID) [PMID 33156328, 35271311]; SCAP (BioGRID) [PMID 33156328]; SCD (BioGRID) [PMID 35271311]; SCFD1 (BioGRID) [PMID 35271311]; SCN3B (IntAct/BioGRID) [PMID 32296183]; SCRN1 (IntAct/BioGRID) [PMID 28514442, 33961781]; SEC11A (BioGRID) [PMID 35271311].
VAPA interacts with SEC11C (IntAct/BioGRID) [PMID 32296183]; SEC61B (BioGRID) [PMID 34079125, 35271311]; SEC62 (BioGRID) [PMID 34079125]; SEC63 (BioGRID) [PMID 33957083, 34079125, 35271311]; SEL1L (BioGRID) [PMID 34079125]; SELENOI (BioGRID) [PMID 35271311]; SELENOT (BioGRID) [PMID 34079125]; SERPINB9 (IntAct/BioGRID) [PMID 28514442, 33961781]; SERPINH1 (BioGRID) [PMID 34079125]; SF3B4 (BioGRID) [PMID 22939629]; SIK1 (IntAct/BioGRID/HPRD) [PMID 9920726, 32707033]; SIN3A (BioGRID) [PMID 26344197]; SLC16A7 (IntAct/BioGRID) [PMID 32296183]; SLC22A15 (BioGRID) [PMID 33961781]; SLC25A1 (IntAct/BioGRID) [PMID 26496610]; SLC25A12 (IntAct/BioGRID) [PMID 26496610]; SLC25A46 (BioGRID) [PMID 32877691]; SLC35B1 (IntAct/BioGRID) [PMID 32296183]; SLC39A4 (BioGRID) [PMID 26186194]; SLC39A7 (BioGRID) [PMID 34079125]; SMARCA4 (IntAct/BioGRID) [PMID 26496610]; SOAT1 (IntAct/BioGRID) [PMID 26496610, 35271311]; SOD2 (BioGRID) [PMID 22939629]; SPCS1 (BioGRID) [PMID 35271311]; SPCS2 (BioGRID) [PMID 35271311].
VAPA interacts with SPCS3 (BioGRID) [PMID 35271311]; SPTLC1 (BioGRID) [PMID 35271311]; SQSTM1 (BioGRID) [PMID 33545068]; SREBF1 (BioGRID) [PMID 33156328]; SREBF2 (BioGRID) [PMID 33156328]; SRI (IntAct/BioGRID) [PMID 26496610]; SRP72 (BioGRID) [PMID 35271311]; SRPRB (BioGRID) [PMID 35271311]; SSR1 (BioGRID) [PMID 34079125]; SSR4 (BioGRID) [PMID 35271311]; ST7 (BioGRID) [PMID 29395067]; STARD3 (IntAct) [PMID 24105263]; STARD3NL (IntAct) [PMID 24105263]; STIM1 (BioGRID) [PMID 34079125]; STIP1 (BioGRID) [PMID 33239621]; STK3 (IntAct/BioGRID) [PMID 23455922, 28514442, 32707033, 33961781, 35271311]; STK32C (IntAct/BioGRID) [PMID 32707033]; STK4 (IntAct/BioGRID) [PMID 24366813, 28514442, 33961781, 35271311]; STOM (BioGRID) [PMID 26496610]; STOML2 (IntAct/BioGRID) [PMID 26496610]; STT3A (BioGRID) [PMID 34079125]; STT3B (IntAct/BioGRID) [PMID 26496610, 34079125, 35271311]; STX1A (BioGRID) [PMID 32734583]; STX4 (BioGRID/HPRD) [PMID 10820264, 34079125]; STX7 (BioGRID) [PMID 34079125].
VAPA interacts with SUN1 (BioGRID) [PMID 34079125]; SURF4 (IntAct/BioGRID) [PMID 26496610]; SURF6 (IntAct/BioGRID) [PMID 30021884]; SYNE1 (BioGRID) [PMID 28514442, 33961781]; SYNE2 (IntAct/BioGRID) [PMID 28514442, 33961781]; SYNE3 (BioGRID) [PMID 34079125]; SYNRG (IntAct/BioGRID) [PMID 28514442, 33961781]; SYP (BioGRID) [PMID 33961781]; TACC1 (IntAct/BioGRID) [PMID 26496610, 28514442, 33961781, 35271311]; TAP1 (IntAct/BioGRID) [PMID 26496610]; TBX5 (BioGRID) [PMID 35182466]; TCIRG1 (BioGRID) [PMID 22939629]; TCTN2 (IntAct/BioGRID) [PMID 26638075]; TECR (BioGRID) [PMID 35271311]; TENT5C (BioGRID) [PMID 32963011]; TEX2 (BioGRID) [PMID 35271311]; TGOLN2 (IntAct/BioGRID) [PMID 29568061]; TJP1 (BioGRID) [PMID 22939629]; TKT (BioGRID) [PMID 26344197]; TMCO1 (BioGRID) [PMID 35271311]; TMED1 (IntAct/BioGRID) [PMID 26496610]; TMED10 (BioGRID) [PMID 35271311]; TMED2 (BioGRID) [PMID 34079125]; TMED5 (BioGRID) [PMID 35271311]; TMED9 (BioGRID) [PMID 35271311].
VAPA interacts with TMEM120B (BioGRID) [PMID 35271311]; TMEM131L (BioGRID) [PMID 34079125]; TMEM199 (BioGRID) [PMID 34079125]; TMEM216 (IntAct/BioGRID) [PMID 26638075]; TMEM229B (IntAct/BioGRID) [PMID 32296183]; TMEM33 (BioGRID) [PMID 35271311]; TMEM35A (IntAct/BioGRID) [PMID 32296183]; TMEM38B (IntAct/BioGRID) [PMID 28514442, 33961781]; TMEM43 (IntAct/BioGRID) [PMID 26496610, 34079125]; TMEM63B (IntAct/BioGRID) [PMID 26496610]; TMEM86B (IntAct/BioGRID) [PMID 32296183]; TMIE (BioGRID) [PMID 32296183]; TMPO (BioGRID) [PMID 34079125, 35271311]; TMPRSS11B (BioGRID) [PMID 34709727]; TMPRSS2 (BioGRID) [PMID 34709727]; TMT1A (BioGRID) [PMID 34079125]; TMTC3 (BioGRID) [PMID 34079125]; TMUB1 (BioGRID) [PMID 35271311]; TMX1 (BioGRID) [PMID 34079125]; TMX2 (IntAct/BioGRID) [PMID 32296183]; TMX3 (BioGRID) [PMID 34079125]; TOMM40 (BioGRID) [PMID 26344197]; TOMM6 (BioGRID) [PMID 31536960]; TOR1A (BioGRID) [PMID 34079125]; TOR1AIP1 (BioGRID) [PMID 34079125].
VAPA interacts with TRIM67 (BioGRID) [PMID 36215168]; TRIOBP (IntAct/BioGRID) [PMID 28514442, 33961781]; TRPM7 (IntAct/BioGRID) [PMID 26496610]; TTC1 (IntAct/BioGRID) [PMID 25036637, 26186194, 26496610, 28514442, 33961781, 35271311]; TUBA1C (IntAct/BioGRID) [PMID 28514442, 33961781]; TUBB2A (BioGRID) [PMID 34079125]; TXNDC16 (BioGRID) [PMID 34079125]; TXNDC5 (BioGRID) [PMID 34079125]; UBAC2 (IntAct/BioGRID) [PMID 22119785]; UBAP2L (BioGRID) [PMID 22939629]; UBE3A (BioGRID) [PMID 29511261]; UBXN7 (BioGRID) [PMID 35271311]; UGGT1 (BioGRID) [PMID 34079125]; UGGT2 (BioGRID) [PMID 34079125]; UNC93B1 (IntAct/BioGRID) [PMID 30833792]; UQCRB (BioGRID) [PMID 26344197]; UQCRC1 (IntAct/BioGRID) [PMID 26496610]; UQCRC2 (BioGRID) [PMID 26344197]; UQCRFS1 (IntAct/BioGRID) [PMID 26496610]; USP11 (BioGRID) [PMID 36490346]; USP20 (IntAct/BioGRID) [PMID 19615732, 28514442, 32296183, 33961781]; USP33 (IntAct/BioGRID) [PMID 28514442, 33961781]; USP40 (BioGRID) [PMID 35605301]; VAMP1 (BioGRID/HPRD) [PMID 9657962]; VAMP2 (BioGRID/HPRD) [PMID 9657962, 22939629].
VAPA interacts with VAMP5 (IntAct/BioGRID) [PMID 30833792]; VAMP8 (HPRD) [PMID 10820264]; VAPB (IntAct/BioGRID/HPRD) [PMID 9920726, 10820264, 16227268, 19515777, 26186194, 26496610 and 4 more]; VAV1 (IntAct/BioGRID) [PMID 31980649]; VCAM1 (IntAct/BioGRID) [PMID 19738201, 22623428]; VCP (BioGRID) [PMID 24885147, 35271311, 35562734]; VDAC1 (IntAct/BioGRID) [PMID 22939629, 26344197, 26496610]; VDAC2 (IntAct/BioGRID) [PMID 26344197, 26496610]; VDAC3 (BioGRID) [PMID 22939629, 26344197]; VIRMA (BioGRID) [PMID 29507755]; VKORC1 (IntAct/BioGRID) [PMID 26496610]; VMP1 (IntAct/BioGRID) [PMID 30833792]; VPS13A (IntAct/BioGRID) [PMID 28514442, 33961781, 35271311]; VPS13C (IntAct/BioGRID) [PMID 28514442, 33961781, 35271311]; WDR44 (IntAct/BioGRID) [PMID 24885147, 28514442, 33961781, 35271311]; WDR5 (BioGRID) [PMID 33022573]; XPR1 (IntAct/BioGRID) [PMID 26496610]; XXYLT1 (BioGRID) [PMID 34079125]; YIF1A (IntAct/BioGRID) [PMID 23736259, 26496610]; YIPF5 (IntAct/BioGRID) [PMID 26496610, 35271311]; YWHAB (BioGRID) [PMID 35271311]; YWHAE (BioGRID) [PMID 34079125, 35271311]; YWHAG (BioGRID) [PMID 35271311]; YWHAH (BioGRID) [PMID 35271311]; YWHAQ (BioGRID) [PMID 35271311].
VAPA interacts with YWHAZ (BioGRID) [PMID 35271311]; ZBTB22 (IntAct/BioGRID) [PMID 25416956, 32296183]; ZDBF2 (IntAct/BioGRID) [PMID 28514442, 33961781]; ZFPL1 (IntAct/BioGRID) [PMID 26496610, 28514442, 33961781, 34079125]; ZFYVE27 (IntAct/BioGRID) [PMID 19289470, 28514442, 33961781, 35271311]; ZMPSTE24 (BioGRID) [PMID 35271311]; ZMYM1 (IntAct/BioGRID) [PMID 26496610]; ZNF598 (BioGRID) [PMID 28685749]; ZRANB1 (BioGRID) [PMID 35944360].
VAPA is in a complex with OSBP (IntAct) [PMID 12023275, 14681455, 24209621]; ZFYVE27 (CORUM) [PMID 24668814].